Gene list: Distal Spinal Muscular Atrophy
Species: Homo sapiens
Database: Enrichr library DisGeNET
Set type: genes associated with a disease
Resource: https://www.disgenet.org

Genes (12):
- AIFM1 (apoptosis inducing factor mitochondria associated 1)
- MAD2L1BP (MAD2L1 binding protein)
- SMN1 (survival of motor neuron 1, telomeric)
- IGHMBP2 (immunoglobulin mu DNA binding protein 2)
- SMN2 (survival of motor neuron 2, centromeric)
- FBXO38 (F-box protein 38)
- DYNC1H1 (dynein cytoplasmic 1 heavy chain 1)
- TDRKH (tudor and KH domain containing)
- KIF1B (kinesin family member 1B)
- GARS1 (glycyl-tRNA synthetase 1)
- MAPK3 (mitogen-activated protein kinase 3)
- TRPV4 (transient receptor potential cation channel subfamily V member 4)
